Organism: Homo sapiens
Source: PTMsigDB
Category: disease-associated sites curated by PhosphoSitePlus

Proteins with sites that go up (3):
- GFAP (glial fibrillary acidic protein): S13 up; PMID 20886841
- MAPT (microtubule associated protein tau): K280-ac up; K274-ac up; T181 up; S422 up; PMID 15136685, 30734106
- TARDBP (TAR DNA binding protein): S410 up; S379 up; S409 up; S403 up; S404 up; S369 up; PMID 18546284, 18656473, 19235466, 19125255, 25556531, 30559480 and 4 more

Proteins with sites that go down (1):
- MAP1A (microtubule associated protein 1A): S612 down; PMID 20886841

Signature: FTLD
